Organism: Homo sapiens
Source: HGNC gene groups

Members (22):
- FCAMR (Fc alpha and mu receptor)
- FCAR (Fc alpha receptor)
- FCER1A (Fc epsilon receptor Ia)
- FCER1G (Fc epsilon receptor Ig)
- FCER2 (Fc epsilon receptor II)
- FCGR1A (Fc gamma receptor Ia)
- FCGR1BP (Fc gamma receptor Ib, pseudogene)
- FCGR1CP (Fc gamma receptor Ic, pseudogene)
- FCGR2A (Fc gamma receptor IIa)
- FCGR2B (Fc gamma receptor IIb)
- FCGR2C (Fc gamma receptor IIc (gene/pseudogene))
- FCGR3A (Fc gamma receptor IIIa)
- FCGR3B (Fc gamma receptor IIIb)
- FCMR (Fc mu receptor)
- FCRL1 (Fc receptor like 1)
- FCRL2 (Fc receptor like 2)
- FCRL3 (Fc receptor like 3)
- FCRL4 (Fc receptor like 4)
- FCRL5 (Fc receptor like 5)
- FCRL6 (Fc receptor like 6)
- FCRLA (Fc receptor like A)
- FCRLB (Fc receptor like B)

Gene group: Fc receptors
References: PMID:34915182.
Identifier: HGNC group 2120
